Organism: Homo sapiens
Source: Harmonizome dataset CCLE Cell Line Gene Expression Profiles
Set type: cell line
Association: gene-cell line associations by differential expression of gene across cell lines
Measurement: gene expression by microarray

High expression (149):
- DPP4 (dipeptidyl peptidase 4)
- SIM1 (SIM bHLH transcription factor 1)
- GSTCD (glutathione S-transferase C-terminal domain containing)
- NOSIP (nitric oxide synthase interacting protein)
- STAG1 (STAG1 cohesin complex component)
- LINC00113 (long independently transcribed non-coding RNA 113)
- SEC14L1 (SEC14 like lipid binding 1)
- NUDT9 (nudix hydrolase 9)
- VARS2 (valyl-tRNA synthetase 2, mitochondrial)
- SFMBT1 (Scm like with four mbt domains 1)
- GUCA1C (guanylate cyclase activator 1C)
- ORC4 (origin recognition complex subunit 4)
- BIN1 (bridging integrator 1)
- PTPN3 (protein tyrosine phosphatase non-receptor type 3)
- ANKS6 (ankyrin repeat and sterile alpha motif domain containing 6)
- KRT25 (keratin 25)
- TRNT1 (tRNA nucleotidyl transferase 1)
- APEH (acylaminoacyl-peptide hydrolase)
- SEPTIN10 (septin 10)
- PIH1D1 (PIH1 domain containing 1)
- SSH2 (slingshot protein phosphatase 2)
- ECT2 (epithelial cell transforming 2)
- CCDC51 (coiled-coil domain containing 51)
- HSPA4 (heat shock protein family A (Hsp70) member 4)
- ITPR3 (inositol 1,4,5-trisphosphate receptor type 3)
- CRB3 (crumbs cell polarity complex component 3)
- THOC7 (THO complex subunit 7)
- ANKRD2 (ankyrin repeat domain 2)
- FIGN (fidgetin, microtubule severing factor)
- OSBPL10 (oxysterol binding protein like 10)
- KAZN (kazrin, periplakin interacting protein)
- QTMAN (queuosine-tRNA mannosyltransferase)
- TIMD4 (T cell immunoglobulin and mucin domain containing 4)
- CLDN16 (claudin 16)
- MS4A15 (membrane spanning 4-domains A15)
- GALNT12 (polypeptide N-acetylgalactosaminyltransferase 12)
- GGACT (gamma-glutamylamine cyclotransferase)
- SH2D3A (SH2 domain containing 3A)
- CFLAR-AS1 (CFLAR antisense RNA 1)
- FANCD2 (FA complementation group D2)
- POMGNT2 (protein O-linked mannose N-acetylglucosaminyltransferase 2 (beta 1,4-))
- DBNDD1 (dysbindin domain containing 1)
- BACH1 (BTB domain and CNC homolog 1)
- ITGB8 (integrin subunit beta 8)
- BTC (betacellulin)
- FYCO1 (FYVE and coiled-coil domain autophagy adaptor 1)
- ILDR1 (immunoglobulin like domain containing receptor 1)
- BTBD16 (BTB domain containing 16)
- MCOLN3 (mucolipin TRP cation channel 3)
- NUDT6 (nudix hydrolase 6)
- TGM3 (transglutaminase 3)
- EFCAB13 (EF-hand calcium binding domain 13)
- SFTA2 (surfactant associated 2)
- LINC01465 (long independently transcribed non-coding RNA 1465)
- ENPP5 (ectonucleotide pyrophosphatase/phosphodiesterase family member 5)
- CDKN2AIP (CDKN2A interacting protein)
- PAQR5 (progestin and adipoQ receptor family member 5)
- ARL13B (ARF like GTPase 13B)
- CDC23 (cell division cycle 23)
- TINAG (tubulointerstitial nephritis antigen)
- STIL (STIL centriolar assembly protein)
- LOC100652770
- DMKN (dermokine)
- NDUFAF3 (NADH:ubiquinone oxidoreductase complex assembly factor 3)
- TUBA4B (tubulin alpha 4b)
- WNT7A (Wnt family member 7A)
- SSUH2 (ssu-2 homolog)
- ING2 (inhibitor of growth family member 2)
- DCAKD (dephospho-CoA kinase domain containing)
- HEXIM2 (HEXIM P-TEFb complex subunit 2)
- TBCD (tubulin folding cofactor D)
- EPB41L5 (erythrocyte membrane protein band 4.1 like 5)
- LINC03040 (long independently transcribed non-coding RNA 3040)
- LRRC58 (leucine rich repeat containing 58)
- MAG (myelin associated glycoprotein)
- ARMC7 (armadillo repeat containing 7)
- TOGARAM2 (TOG array regulator of axonemal microtubules 2)
- PSORS1C3 (psoriasis susceptibility 1 candidate 3)
- FUNDC1 (FUN14 domain containing 1)
- IL12B (interleukin 12B)
- ACOT9 (acyl-CoA thioesterase 9)
- TSGA10 (testis specific 10)
- MAPKAPK3 (MAPK activated protein kinase 3)
- NME6 (NME/NM23 nucleoside diphosphate kinase 6)
- LOC100132735
- UBE2E2 (ubiquitin conjugating enzyme E2 E2)
- SACK1B (scaffolding CK1 anchoring protein B)
- ZNF670 (zinc finger protein 670)
- CCDC138 (coiled-coil domain containing 138)
- CREB5 (cAMP responsive element binding protein 5)
- EDAR (ectodysplasin A receptor)
- ZNF180 (zinc finger protein 180)
- ZNF460 (zinc finger protein 460)
- COMMD10 (COMM domain containing 10)
- GSG1 (germ cell associated 1)
- XTBD1 (XRN2 binding domain containing 1)
- RASGEF1A (RasGEF domain family member 1A)
- ZNF780A (zinc finger protein 780A)
- WDR45B (WD repeat domain 45B)
- LINC00472 (long independently transcribed non-coding RNA 472)
- SPMIP5 (sperm microtubule inner protein 5)
- POU5F1P3 (POU class 5 homeobox 1 pseudogene 3)
- SLC67A2 (solute carrier family 67 member 2)
- NEK4 (NIMA related kinase 4)
- DNAH5 (dynein axonemal heavy chain 5)
- B3GALT5 (beta-1,3-galactosyltransferase 5)
- TOM1L1 (target of myb1 like 1 membrane trafficking protein)
- MACROD2 (mono-ADP ribosylhydrolase 2)
- FAM149A (family with sequence similarity 149 member A)
- LOC100506271 (uncharacterized LOC100506271)
- CHCHD6 (coiled-coil-helix-coiled-coil-helix domain containing 6)
- PRPF31 (pre-mRNA processing factor 31)
- SERPINC1 (serpin family C member 1)
- RABL3 (RAB, member of RAS oncogene family like 3)
- HOXA4 (homeobox A4)
- PRKAA2 (protein kinase AMP-activated catalytic subunit alpha 2)
- TMEM144 (transmembrane protein 144)
- BCL2L12 (BCL2 like 12)
- HOMEZ (homeobox and leucine zipper encoding)
- TRAV39 (T cell receptor alpha variable 39)
- MIA2 (MIA SH3 domain ER export factor 2)
- DNAJC13 (DnaJ heat shock protein family (Hsp40) member C13)
- UCA1 (urothelial cancer associated 1)
- PMCH (pro-melanin concentrating hormone)
- HGD (homogentisate 1,2-dioxygenase)
- CDKL3 (cyclin dependent kinase like 3)
- LOC100507634 (uncharacterized LOC100507634)
- FLOT2 (flotillin 2)
- VSTM1 (V-set and transmembrane domain containing 1)
- OR7D2 (olfactory receptor family 7 subfamily D member 2)
- PHB1 (prohibitin 1)
- ZBED2 (zinc finger BED-type containing 2)
- PPP1R1A (protein phosphatase 1 regulatory inhibitor subunit 1A)
- BICC1 (BicC family RNA binding protein 1)
- PNPLA4 (patatin like domain 4, phospholipase and triacylglycerol lipase)
- POC1A (POC1 centriolar protein A)
- DDX52 (DExD-box helicase 52)
- HHAT (hedgehog acyltransferase)
- MTARC2 (mitochondrial amidoxime reducing component 2)
- HMMR (hyaluronan mediated motility receptor)
- UBE2D2 (ubiquitin conjugating enzyme E2 D2)
- VPS26C (VPS26 endosomal protein sorting factor C)
- RBSN (rabenosyn, RAB effector)
- DONSON (DNA replication fork stabilization factor DONSON)
- BBS7 (Bardet-Biedl syndrome 7)
- PCSK9 (proprotein convertase subtilisin/kexin type 9)
- CDK16 (cyclin dependent kinase 16)
- NSD1 (nuclear receptor binding SET domain protein 1)
- RAB5A (RAB5A, member RAS oncogene family)

Low expression (181):
RNF216, ADAMTS19, LCMT2, GRHPR, NIPA1, GIPR, DPP7, CFHR5, CALCR, ADGRG7, PNMA1, IER5, ZNF155, GPRIN2, WFDC3, PPP1R11, IFT70B, CCDC70, OR2J2, CD80, CAGE1, RASL10B, SPART-AS1, FKBP5, SFRP5,
DSCAM, MARCKSL1, CD3D, GDF11, GCK, CSRP3, IGF2R, FAM47A, PLG, DAAM2, LMBR1L, ST8SIA1, CSDC2, RASGRP2, TRIM4, ADAMTS10, MAPDA, ZNF831, ZNF605, ZNF503-AS2, MICAL1, ACADS, ZNF512, FAM89B, JAK1,
EXO5, DUOXA2, ARHGAP17, FLNC, PRKAR2A, CCDC28B, PHGDH, BLVRA, FAM3B, PMP2, DRD1, CYP20A1, RALGAPB, PPP1R16B, FAM47C, HLA-A, CLEC7A, SERPINA10, HLA-DQA1, ACSL6, SNTA1, NRXN1, KLK9, FGF19, CLIC4,
LOC100505811, ADAMTSL2, XPR1, SKIC3, TULP1, REG1A, ZNF302, FGF23, GP1BA, TFCP2, B4GALNT4, CA5A, ALPP, UBE2L6, CNTD1, ZNF234, CHD1, HMX2, SYNGAP1, GBA2, HAGHL, PPP4R3C, CERS4, SPEF1, POMT1,
CBR1, NTM, TP53INP2, CCDC33, A1BG-AS1, TP53INP1, PRKACG, CCL19, ADCY3, HES5, C1orf94, BTG3, ZSCAN29, INKA1, CCRL2, SIPA1, MZB1, NXPH4, TXNIP, RCSD1, ORAI2, PLA2G7, HDAC5, ABCA9, RBP3,
HLA-J, DERL3, IAH1, EMX1, HPCA, SLC25A43, FCER1A, BBC3, SLC14A1, LINC00427, JRK, PVALB, LRRC14, PPIP5K2, MEF2D, LOC400655, AMN1, SOX21, WNT8A, ADARB2, SEMA6C, TMEM88, FUT7, SUSD5, EMX2,
PIM1, MIR29C, SLC16A1, ZBTB7C, TPSD1, LINC00526, FAM135B, NPY4R, C5orf63, SMAP1, TRAJ28, ACBD3, CHRNA6, CCL4, ALAS2, DIP2B, EBF2, MAGED1, ODAD1, HEATR4, SLC19A4P, PDLIM1, HTR1A, FOXP3, MAPK8IP3,
GAL3ST4, PPP1R9B, SORCS2, FAM107A, SERINC3, KHDC1

Gene set: HEC1A
